Organism: Homo sapiens
Source: Harmonizome dataset DISEASES Text-mining Gene-Disease Association Evidence Scores
Set type: disease
Association: gene-disease associations from automated text-mining of biomedical literature
Measurement: association by text-mining

Genes (1641):
APOE, APP, PSEN1, ACHE, BCHE, MAPT, BACE1, BDNF, DRD2, NRG1, PSEN2, COMT, DISC1, CHAT, DTNBP1, NGF, ADAMTS2, HTR1A, CHRNA4, CDK5, DRD3, IDE, GRM2, PVALB, SLC6A4,
RELN, NCSTN, ZNF804A, YWHAQ, GSK3B, PHF1, MME, DAO, RGS4, SYP, DAOA, GAD1, DRD4, APBB1, ADAM10, GRIN2B, MAOA, HTR2A, APH1A, GRM3, APLP2, MAP2, GRM5, NOTCH1, SORL1,
CLU, CASP3, PICALM, NPS, SOD2, GRIA1, PSENEN, APLP1, PTK7, LDLR, CHRNA7, FOS, CYP2D6, CTSB, PNP, CA4, BACE2, INS, AKT1, PRNP, NTS, CYP2D7, NRXN1, ERBB4, MAOB,
CNR1, NGFR, S100B, TH, IL1B, CREB1, CHRFAM7A, MAP4, CCK, HTR2C, CRH, GRIN2A, PDE10A, PTPA, PRODH, CALB1, AGER, NOTCH4, NRGN, TOMM40, DRD1, GAL, SYN3, BPI, NPY,
SST, SLC17A7, GFAP, GAD2, CACNA1C, A2M, SLC18A3, DBH, POMC, IL6, SMUG1, TNF, BIN1, DHCR24, CTSD, DPYSL2, TPH1, TRH, PREP, SLC6A3, GPX1, JUN, TTR, IAPP, SLC1A2,
GPX4, DBN1, GPX5, ABCA7, PDE4B, ITM2B, UBQLN1, CALHM1, TAP1, FGA, SYN1, CAT, ANK3, CYP1A2, ZDHHC8, PTGS2, HTR3A, SYN2, GRIA2, GABRB2, BAX, SRR, NPEPPS, TPH2, HRH3,
MTHFR, NOTCH3, TSNAX, PIP4K2A, KCNN3, FYN, SLC6A2, SLC1A3, NTF3, GRIN1, GRIN2D, TAC1, CR1, CCKBR, ABCA1, ACE, ELANE, DLG4, TAAR6, CPLX2, LRRTM1, APBA1, MIR137, ARC, CALM1,
CYP46A1, DCX, APOD, NRG3, HOMER1, CALM2, CST3, GRN, PPARG, CALM3, ADNP, IGF1, GRIN2C, CALB2, CDR1, ESR1, HSPA4, SIRT1, DECR1, GRM1, VLDLR, CPLX1, APBA2, SLC6A1, CSTB,
LEP, PPP3CC, HMOX1, GRIK1, NDUFB11, CAMK2G, KAT5, CHRM1, ALB, IL1A, MAPK8, NDEL1, SLC18A2, DLST, MT3, FPR2, GAP43, PLA2G1B, GLUL, SLC1A1, PPIG, SNAP25, TREM2, MS4A6A, HM13,
CAST, GRIK4, NPAS3, RBFOX3, C9orf72, ADAM17, GRIK3, BLMH, DAD1, CORT, PRL, NEFH, SORT1, PIN1, APCS, HSD17B10, CALY, AIF1, NDUFV2, MAP6, CP, MAP1B, PPP1R9B, QPCT, ADCY2,
DRD5, TF, HCRT, PLA2G4A, DNM2, NDE1, ENO2, EPHA1, RCAN1, OGT, SDC2, COLQ, APBB2, SDF4, DNAH8, TSPO, TARDBP, NR3C1, CNP, PPP1R1B, TFCP2, DBI, NEFM, ADORA2A, GADL1,
CHRNB2, MTOR, UBB, TBX1, INSR, HTR5A, SERPINE2, RTN3, GSR, EXOC3L2, SNCB, AP1G1, HTR6, GGA1, CA1, MFGE8, RTN4R, FURIN, HTT, GAPDH, CBS, MAPK14, AADAT, NR4A2, OXT,
APOC1, GAB2, GRM4, CLINT1, ABCB1, ACTB, SYNGR1, CSMD1, ANKK1, GDNF, MBP, CSN1S1, EGR3, GRIA4, GSK3A, COL25A1, ECE2, SP4, CCL2, CTSS, SLC17A6, IMPA2, ECE1, CCKAR, VGF,
ACTG1, RTN4, PICK1, CASP6, MGAM, SULT2A1, FZD3, TP53, PLXNA2, CRHR1, SNAP23, PDE4A, PDYN, GSN, RGS2, CRP, TAAR1, DLG1, GRM7, ABCA2, CA14, SLC18A1, SNCG, SIRT2, FSIP1,
ARVCF, PCDH11X, PCM1, GGA3, AVP, VSNL1, PDLIM5, MS4A6E, GRIA3, HRAS, DYRK1A, CTNNA3, TACR3, UHMK1, FXYD6, ADRA2A, DNMT1, LRRTM3, QKI, NAA50, YWHAH, CDR2, APBA3, CD2AP, WWC1,
PGBD1, SHANK3, LRP8, COA8, SERPINB1, MS4A4E, APOA1, SIRT3, SLC30A3, FGF2, SNAP91, MMP9, SRC, RAC1, IDO1, IMPA1, CMYA5, FTH1, GABBR1, FTL, MOBP, ESR2, GALR2, ACSL6, FEZ1,
RAC3, OLIG2, CA13, DGCR8, GRID1, TCF4, RAB3A, LAP3, CHRM2, FLOT1, SIRT5, IPO5, MSRA, CLOCK, CNTF, GPR85, CYFIP1, ADAM9, BCL2L1, MIXL1, DNM1L, HDAC9, DCXR, KMO, TGFB1,
GHRL, ALOX5, CAMK2A, PIK3C3, LRP2, TTBK1, HTR3B, HINT1, NOS3, NPSR1, ARRB2, VIP, PON1, CHGB, NCS1, CNTNAP2, PARP1, SNCA, TNK1, CDH2, LRRK2, SNRNP70, ADCYAP1, GRIN3A, DDC,
IL2, GSTA1, CH25H, LRRTM2, SLC1A6, MYT1L, GSTA4, DDIT3, HMGCR, CTNND2, EPHA4, FABP3, FAAH, SEPTIN5, HDAC6, SCARB1, NLGN2, ABAT, GSTA3, TFRC, GSTA2, NFE2L2, SIRT4, VIPR2, HTR1B,
EIF2AK3, KCNC1, CARD17P, CRYAB, SHANK1, ADRA1A, SRPX2, SIRT7, OGDH, CD44, NTNG2, ABCA13, PAFAH1B1, THOP1, SYVN1, GALR3, NLGN1, MIR107, GRIN3B, TRANK1, ELP1, HSP90AA1, PPIF, MS4A4A, OXTR,
DNMBP, APPL1, KNG1, BRD1, RTN4RL1, FOLH1, PPP2CA, IGHV3-30, OPA1, GABRB1, SEMA3A, GLO1, GHRH, NRXN3, SULT4A1, SP1, GPC1, CYP2C19, NCAM1, CHGA, VCP, PRKN, ENO1, FKBP5, RAPGEF6,
DCTN1, FLNA, DGCR6, PLA2G4C, DNM1, PEBP1, IL10, AOC3, PLCB1, DLG3, NPC1, SIRT6, GCLC, BLOC1S5, GRM8, EIF4G2, CTXN3, NTNG1, VPS35, NKAPL, GALR1, TXN, LY96, C1QB, HTR4,
XBP1, EIF2S1, DPYSL3, PTGS1, CHMP2B, AHI1, HLA-A, RYR1, VDAC1, NTF4, ATF4, ITGA2, CHRNA2, NAPG, TKT, ADRA2C, EGR1, GRIK5, TUBA1A, SERPINA3, HP, SLC12A2, GABRA1, WBP1L, MARK1,
GABRA6, UBA52, HPR, PLG, PENK, KLK6, BECN1, GRB2, MELTF, MDH1, CASP9, STMN2, TNFRSF1A, HSPA1B, CD33, IL1RN, BLOC1S3, KYAT3, ZMPSTE24, SYNJ1, AOC2, TMED10, AHSG, CLIP1, IRS1,
HNMT, CD40, P2RX7, RNASE2, ITIH3, ADNP2, ZKSCAN4, LPA, NTRK2, CASP8, GABRA4, DOCK3, NR1H2, ALDH2, RYR3, GLS, KIAA0513, MAPK3, FUS, MARK4, HLA-C, MMP2, SLC30A1, LHX6, TLR4,
OPRM1, CD36, CSF2RB, NSF, MMEL1, NALCN, YWHAE, NTSR1, MDGA1, CTRL, PRG4, ALPL, SIGMAR1, STAT3, PLD3, SLC25A27, GSTO1, GNAL, PHLPP1, PCDH12, NES, ALPG, ALPP, PPP3CA, SCARB2,
HMOX2, UBA3, H4C3, H4C2, H4C1, H4C6, H4C5, H4C4, H4C12, H4C11, H4C9, H4C8, H4C15, H4C14, TES, H4C13, GNB1L, H4C16, CYP3A4, PHF6, TNIK, TYROBP, MEGF10, HSPB2, CCL3,
AMY1C, AMY1A, AMY1B, CRHR2, AUTS2, DGKH, NGB, DLGAP3, HRH1, ITGAM, GLS2, PTGDS, NRXN2, GRAMD4, FGD1, ACTA1, NRCAM, NPAS1, ZCWPW1, UBC, MDH2, ESS2, SMPD2, HSPA1A, CAPN2,
SEC24C, APOB, MMP3, MARCKS, RIC3, CD4, GABRA5, WNT3A, RPS27A, IFT54, H2BC11, PCNT, TXNDC9, GOLPH3, RHOBTB3, RPS6KB1, CALR, XPNPEP1, HMGB1, HTR7, MGLL, KCNJ13, SPON1, USP39, NLE1,
ICAM1, CROCC, ALG3, RICTOR, H1-2, H3-7, TPI1, B4GALNT2, GULP1, CRMP1, NOS2, HSPA9, CLDN5, IGF1R, SIRPB1, STXBP1, TJP1, H3-3B, H3-3A, HSF1, MECP2, PCSK1N, ARRB1, SLC1A4, MGP,
DPYS, EGR4, NTRK3, MAPK1, PNMT, MARK2, DNMT3B, UFD1, PLAT, ASTN2, COX4I1, PARK7, CNTNAP5, CD68, PER1, DGCR2, HTR1D, TDO2, KALRN, PLA2G6, HIVEP2, LRRC7, TNR, KRT31, CETP,
IGKV1-17, SNORA29, ECSIT, SREBF2, CDK1, ADRA1D, PCDH11Y, MIR346, PLA2G2A, ALDH3B1, MCHR1, LYZ, TRIM15, VDR, PTPN12, RSRC1, SNRPD1, GPRIN2, NRDC, PPP1CB, PI4KA, CFH, CAMK4, RD3, TFAM,
P4HB, PPP1R12A, FABP7, KPNA3, PRDX1, HFE, ABCG1, OCLN, CDK4, KCNQ2, FOXP2, SOAT1, TLR3, HCRTR1, ADK, SLC6A9, ADAP1, CABP1, CSNK1D, DEAF1, PDE4D, ERN1, TGM1, CSNK2A1, UPF3B,
CASP4, TNFRSF1B, HTRA2, LOX, HSPA8, SHC1, GABRR3, GPRIN3, ATF6, SLC1A5, NCAN, PTPRD, PIK3C2A, SOCS2, TRIM26, GPHN, PAWR, CCR2, CIB1, MAG, CTNNA2, BCL2, WNT1, XKR4, FPR1,
C1QA, CDC42SE2, C3, SYT4, OGG1, SCG2, KCNC4, ZNF224, LYRM4, HMGA1, GPR3, MEA1, SLC7A11, TGM2, AIFM1, CYP2C9, PPARA, ACO2, PRRC2A, AATF, PLTP, MLC1, STUB1, SUCLG2, LPL,
TPM1, FGF1, MTR, INSIG2, ITPKB, PKP4, SCGN, EGR2, DEFB1, LMAN1, PEMT, TUBGCP5, IL18, CTSC, CAPZA2, STX6, MFN2, DENR, CA3, PSMB4, SORCS2, PPP3CB, MALRD1, FMR1, APOA2,
DDO, FBXL2, WAPL, NCALD, SYT11, JMJD7-PLA2G4B, CNOT2, SCN8A, PRND, GABRG2, GAN, AGPS, HSP90B1, TNXB, HK1, CALHM2, ACYP1, FOSB, CAMK2B, CDC42, NHS, FGFBP3, NUMB, SLC11A2, RGS9,
RACK1, GPR50, HPS1, IMMT, PLA2G4B, DNAJB1, ERBB3, CREBBP, STX1A, SRGAP3, CCDC68, ITSN1, PDE9A, SMPD1, GABRB3, CHI3L1, TFIP11, ANXA5, GPR88, GCG, DLGAP1, TNXA, AXIN1, CDH3, CNR2,
PCLO, SLC2A1, DUSP12, ALDOC, CLK3, PDE5A, PPP1CA, TLR2, PTBP1, NRN1, RGS10, DLX1, PRIMA1, LSAMP, CSF2RA, TACR1, SORCS3, SORCS1, LRP1B, GABRR2, NBPF1, LARGE1, PER2, SOX10, SYT1,
YWHAZ, VRK2, PDE7A, CAV1, APOL1, CCS, SPARCL1, NRG2, TIMELESS, LTF, MAP3K5, MAPK9, DAPK1, CA2, IFITM3, EPHB3, HSPD1, ELAVL2, SDHAF3, NDUFS1, PPP3R1, CDC42EP4, MPC2, DORIP1, MOXD1,
APOL5, ZNF480, TSNARE1, RETREG2, SYNDIG1, LMAN2L, NECAB1, PLD1, LCMT1, AR, FKBP4, UBE2K, FTO, ETNPPL, PER3, ITPR3, PTPN11, PTPRG, ARL5B, VEGFA, CDK5R1, DLD, THY1, H1-0, SHBG,
LYPLA1, KATNB1, CD47, TET1, REL, GPM6A, PFKM, WARS1, PLLP, PTMS, C5AR1, UBP1, DOC2A, SCN3A, DTNB, CNNM2, MPIG6B, KEAP1, HTR3D, STON2, PHLDB2, TRIP4, NOC2L, NDUFS4, AFMID,
ST8SIA2, CACNB2, AQP4, GABRA2, ST8SIA4, CD40LG, OR2K2, FAM91A1, PHETA1, AAMDC, LRRC4B, CCDC3, ZKSCAN2, SAP25, INTS4, FN1, CFAP91, HP1BP3, CCDC149, CCDC60, SEZ6, SNX29, RANBP9, ATF7IP2, MINDY2,
ZNF385D, SHANK2, SLC39A3, NDUFS7, SELENOM, APOA4, CDK2, CA12, CRYZ, MAPK8IP1, TMEM106B, HCN2, TENM4, GGA2, OLR1, KCNS3, CD79A, TAGLN3, SH3PXD2A, PRSS21, APBB1IP, MARCHF7, LRPAP1, SEPTIN2, UGT1A4,
IGF2, SERPINA13P, PADI2, IL2RB, F10, ASTN1, NTAN1, PGRMC1, LGALS4, GET4, SEPTIN11, IL4, GABRR1, NCLN, TAAR2, CCDC86, GCLM, UBQLN2, SLC23A3, SET, AMBRA1, IRX2-DT, CXCL8, IL2RA, GNAO1,
PDE7B, PLP1, LRP5, EPHB2, FBXW2, CLSTN3, FXYD1, TBR1, PORCN, SLC29A4, SLC30A4, PPIA, PDHX, APOL2, TRDN, MYH13, NGEF, COPS2, PITRM1, NMNAT2, PPIL2, DKK1, ACYP2, NETO1, ATP5F1D,
AVPR1B, CHRM4, LAMP1, IL3RA, SNAPIN, SULT2B1, SLC17A8, MFN1, ATP5F1B, C1R, F2, VAMP1, MDK, MGAT3, ZBED4, PHYKPL, DAGLB, EHMT1, GALP, PRDX3, S100A9, ATP5PO, ITIH4, SLC10A4, ADAM12,
ACRV1, NDST3, CADPS2, INA, TBX3, GABRP, AVPR1A, BLOC1S1, NCKAP1, SPR, KCNA1, NEDD8, PRUNE2, SV2A, HDAC1, TMCC2, GRIP1, ARHGEF11, LSS, ITPR1, CREM, ABCG4, ARSA, BCL2L11, RNF17,
PTPN5, TNFRSF21, RXFP3, KCNQ5, JMJD6, IARS1, CCR5, GOT2, COX5A, DIXDC1, DYRK2, IRS4, FEV, SELENOS, SRGAP2, PRDX6, TGS1, DVL3, PKM, DAGLA, C4B, AMT, RIPK4, GRP, GNAQ,
OR13H1, PLA2G10, STIM2, HDAC4, LXN, ELAVL4, NUCLEOLIN, PRKAR2B, FGFR1, KCNK6, EIF2AK4, DYNC2I1, HIF1A, PPP1CC, IL3, TRIM10, MDS2, HLA-B, HDAC2, GSC2, TMEM59, PTPN3, OGA, AP3M1, RBM10,
CXCR2, NEDD9, BTF3, PGAM1, KIF1A, TNFRSF19, PLCD1, EFHD2, ABCG2, TWNK, GSTT2, CCND1, PHGDH, SLC32A1, RTN1, IDH2, MIR212, NIPA2, L1CAM, PPME1, ASCL1, CX3CR1, CASP7, IL34, AKR7A2,
CTSL, DLL1, GSS, TMEM132D, HNRNPC, NOVA2, HPCAL1, SNX8, CEACAM16, POLL, PYY, PCK1, ADCY3, DNTT, CAMP, RABEP1, ALDH1L1, HRK, GSTT2B, OFCC1, DVL1, GSTM2, SQSTM1, GFRA2, BCAN,
FERMT2, BCS1L, GNRH1, EPHA6, KIF11, SPTBN4, MYOCD, HMBS, MTCH1, LRP6, NSG1, ANP32B, PSMC6, CST4, PPP4C, PLEKHA6, SPX, ADAT1, ATP7B, GLT8D1, NT5C1A, MTIF2, DPP10, PRDX2, FBXO17,
OPRK1, IL1R2, SLC6A5, ATG5, DPP4, SPHK1, HES5, NR1I2, GDI2, GRK2, RBFOX1, LPP, PPP5C, TFAP2A, GGT1, BLVRA, PDSS1, HPCA, SLC35B4, NFKBIA, CAMKK2, DUSP8, TRPV1, GYPE, ADAMTSL3,
STYK1, HLA-DQB1, PCMT1, KCNJ4, HNF4A, SEMA3D, ADM, RGS7, SLC30A5, QPRT, GRID2, RBPJ, PKLR, AMPH, DCLK2, CD200, CLSTN1, SYNGAP1, TYR, ASAH1, SARS1, NDUFS3, TM2D1, RNASEH2A, KCNAB1,
IRS2, RAI1, EEF2, SLC7A10, CACNG5, HAPLN2, PPP2CB, HSPB8, PPP1R10, NCAPD2, PPP6C, SYK, SUPT5H, FMO3, CHRM3, NT5C, CTCF, NR1H3, C2orf80, CRHBP, UCHL1, STX7, JAK2, LDLRAD4, RBP2,
COMTD1, G6PD, GLG1, KIF17, CEBPD, SDC3, DNMT3A, HPGDS, NEK4, MAB21L1, HSD17B1P1, EIF2AK2, PKN1, SIGLEC11, YWHAG, FAM174B, REG1A, GSTM1, ST6GAL1, TPM3, ZNF507, PAFAH1B3, ALG9, KYNU, NOS1AP,
IL6R, APEH, CHMP1A, GPANK1, MCTP2, NLRP3, HSPG2, NECTIN1, NMT1, TMEM132E, HAPLN4, ADAR, CNIH1, CFB, NPAS4, APOLD1, M6PR, MYD88, TUBA1C, FADS2, ATP2A2, C1S, SLC12A5, INPP1, PTGES,
SLIRP, IVD, GSTT4, CDK5R2, GSTT1, RYR2, APOBEC3C, PRKAB2, TRMT2A, MPHOSPH8, SUPV3L1, ADSS1, ZNF628, RCOR2, ZFAND2B, TMEM102, DBNDD2, HIGD1C, MAP2K4, NUDT19, IQCK, FAM170A, CAPN12, FIGN, LENG8,
TAF1L, FAM30A, DAXX, HLA-E, NXPH1, PRKCA, CILK1, SRSF2, EN2, NMNAT1, CSMD2, SLC25A3, UBE2D2, SRRT, MSS51, HRH4, SELP, GNB3, SHMT1, PHF13, MTHFD1L, CA5A, OMG, PPEF1, GRIK2,
CNTFR, NOS1, HDAC5, STX3, EED, CRLF1, PI4K2A, ETS2, TRAPPC6A, CALHM3, DEFB107B, SMAD2, MYEF2, ELAVL3, SCD, NEUROD2, EFNA5, DPP6, TTLL11, ACKR1, IL1R1, SPAG9, ENAH, MOG, BSG,
DOCK4, MTHFD1, EPHA3, PPP1R3C, PYCR1, CRAT, CNIH4, GPR75, WIZ, EIF4G3, ARK2C, RNF144A, GNA15, SLC6A13, IGFBP3, PLXNA3, KCNH1, KCNH2, GNAI1, CALML5, PLEK, SREK1IP1, GHR, LNPEP, SERPINE1,
MPO, PCDHB4, CLTB, PRIM1, NEUROD1, SP6, STMN1, GPS1, PIK3C2G, CDK18, TIAM2, SRF, ATP7A, KCNC2, CDC42BPB, PPFIA3, CS, CHIT1, NPY1R, TOMM70, ARK2N, SYNPR, FKBP1B, APOC3, AKAP5,
CSF2, LRFN4, IFT22, TRA2B, FKBP1A, RPS23, GLYAT, C8A, PLAU, NPR1, PSD, IFITM2, CDH12, GUCY2C, TBCB, VCAM1, PCNA, PI3, PSMD9, APAF1, KL, GRK5, MAP3K20, TRIM37, SARM1,
CHD3, NTN1, MADD, TAF1, ALDH9A1, PRKDC, ADRB3, VAPA, NNMT, TANC2, SRCIN1, PRKAA2, GNB4, CNTN2, TGFB2, GLRA2, ATP6V1B2, SLC25A18, GAS2L1, CAPS2, NQO2, CYP2B6, CGB7, NAV1, MYT1,
KIDINS220, SERF2, ZFR2, FTCD, POM121L2, CGB5, PITX3, SFTPC, CGNL1, PACSIN1, IGF2R, ADA, LYN, TP73, SRPK2, DOP1B

Gene list: cognitive disorder
A disease of mental health that affects cognitive functions including memory processing, perception and problem solving. (Human Disease Ontology, DOID_1561)
